Gene set: Genital Diseases, Male
Species: Homo sapiens
Database: Harmonizome dataset CTD Gene-Disease Associations
Link: http://ctdbase.org/detail.go?type=disease&acc=MESH:D005832
Set type: disease
Association: gene-disease associations by manual literature curation
Measurement: association by literature curation

Genes (699):
CYP11A1, STAR, AR, ESR1, CYP17A1, LHCGR, ESR2, INSL3, CAT, NR5A1, SCARB1, NR1I2, IGF1, PGR, MAPK1, CYP1B1, LHB, CASP3, HSD3B1, BAX, CYP3A4, PPARG, BCL2, ACOX1, FSHR,
SOD2, IL1B, HSD17B1, FABP3, MAPK3, C3, NR1I3, TNF, HMGCR, TSHB, CDKN1A, DHCR7, CYP1A1, DDIT3, EEF2, IDI1, PRLR, F2R, CCL2, TGFB1, TPM1, CYP11B1, CYP19A1, CTNNB1, HSD11B1,
GAPDH, VEGFA, GJA1, HSD11B2, NR3C1, CCND1, CCNB1, FGF8, TP53, TIPARP, DNMT3B, MAOA, IL6, EZR, XBP1, DNMT3A, CDK2, PIM1, ACO2, SRD5A1, IGF1R, INHA, TGFB3, KLF9, HSP90AA1,
BDNF, HDAC1, KLF4, MSMO1, RXRA, KDR, GSR, HSD17B3, NR4A2, FSHB, PSMB4, THRB, GADD45G, GADD45A, PDGFA, HSD17B7, RUNX1, CALR, SOD1, VIM, CLU, S100A8, GSTP1, RARA, ALDH1A1,
ODC1, CYCS, DUSP1, AKT1, SEPTIN11, AKAP12, GADD45B, CYP1A2, AMH, GRK6, RXRB, MGST1, NDUFS4, FOS, CCNE1, GPX3, INSIG1, PPARD, ATP6V1B2, GAS6, HMGCS1, PPARA, ATF3, SOCS2, RELA,
IDH1, PTPRG, GUSB, GNRH1, CDKN2C, MMP2, ATP1B1, ALDH9A1, SBF1, FDX1, SOAT1, ARPC1B, FADS2, SELENOP, SPP1, CACNA1C, LSS, TAGLN2, DNAJB9, NRP1, SHMT1, ACADM, THRA, GNRHR, TSC22D1,
MBP, TXNL1, ACSS3, HSPA8, CDH11, IFNG, IGFBP7, HSPA5, FOXO3, BAD, MAP1B, SLC3A2, RBBP4, CASP9, ACTG2, CYP2E1, PEBP1, PDGFRB, HSPA9, NFE2L2, ATP2A2, BNIP3, RNF146, LDHA, SERPINE1,
CDC25C, GLUL, NFIX, RAD51, HIPK2, ITGB1, GHITM, TBC1D1, CDC20, FAS, ANXA2, MMP9, SCX, HSPB1, CASP8, CXCL10, GPR19, FHL2, CCN1, DNMT1, TNK2, GFM1, IGF2, KRT8, TCF21,
RORA, RPSA, PROM1, NPDC1, GALR2, ATP5F1A, EPHX1, HSP90B1, ALDH6A1, DHRS3, MAF, ITGA6, MEG3, RPS4X, FKBP4, NUPR1, SLC12A2, GLRX, SH3BGRL, CNN2, MLLT3, IL4, SLC1A3, CXCR4, TTR,
AHR, TFF1, CCND2, PLAUR, ASRGL1, PLXDC2, STIP1, CTSC, IGFBP1, LCN2, BTG2, SP1, FADS1, EMP1, ID2, ACTB, HMOX1, STC2, MMP7, GPX1, MSMB, EIF4E, TUBA1A, ALDOC, TIMP2,
ELF1, RIN2, NR4A3, GPNMB, PSMD8, RAI14, NOS2, FBXO9, CALM1, NFIL3, GSK3B, NMT2, P4HB, PHGDH, GSTO1, NEXN, STARD4, GFAP, CYP51A1, NR3C2, ABCC4, PGM3, FXYD3, LATS2, MCM5,
ATP5F1B, FABP5, NR4A1, CEBPA, SLC41A2, CCT7, MYC, DHCR24, RASL11B, NSF, DDX3X, TSPO, ANXA3, HSPD1, SHC2, COX6A2, SMO, CA2, ENC1, IGFBP2, CACNA1A, TSKU, RSRP1, ANP32E, CKB,
PRKCA, GSTM2, USP14, ICAM1, AKR1B10, ALDOA, XKR5, ABCB1, CTTN, MFAP4, HSD17B11, MGP, PDGFRA, NAT1, B2M, UQCRC2, DICER1, NAMPT, CCN2, LRG1, DDIT4L, BHLHE41, ITGA3, GOT1, HSPE1,
GDF15, PTEN, HTRA2, IFI27, CDKN1C, ABCC3, CXCL8, DNAJB1, TNFRSF12A, CYB5A, INHBA, CELA3B, BASP1, NEDD4, FOXP4, ALAS1, CCT3, KLK3, PDIA3, FASLG, NT5DC2, BMP4, ALB, HYOU1, SPON1,
CEBPB, SCGB2A2, EGR1, SLC2A2, EGR2, PPP1R10, ANP32A, ENTPD5, CCL7, IGFBP5, PSMD1, KATNB1, ACSBG1, NIPSNAP3A, SLC27A1, TPD52L1, HSD17B10, FUS, CEBPD, CDK4, TH, RPS19, PPP1R7, HSPA1A, LPL,
TRIM35, HSPH1, FDXR, GRB10, GRIN1, TIMP3, HSD17B8, GNG3, PAK4, ITGB5, ADORA2B, ID3, CNST, HNF1A, NUCB2, MTCH1, ACTR1A, PLEKHB2, SH2D4A, JAK2, SMOX, CYP2B6, DUSP6, GSTA2, PSMC5,
BCL2L11, HAP1, EGFR, PAPSS2, NFIA, INHBB, MVP, CRH, SLC25A4, ANGPTL4, IRS1, ZFP36L1, TACC3, SLC25A20, ANXA1, PDCD6, MGST2, TOR1AIP1, KIF1B, GET1, NR2F2, AHNAK, ABCB11, GLUD1, MUC1,
OSGIN1, PPP1R15A, GPD2, CHEK2, RTN4, COL6A3, ATPAF1, NSG1, KLHDC3, ME1, ATF5, TUBB6, PHLDA3, FABP7, ALPL, MDH1, ADIPOR2, NDRG1, DBP, HOXA10, SMURF1, SESTD1, MYCL, NDUFB5, ATP2B1,
DECR1, CRYAB, MYH6, HSPA4L, ACSL4, VNN1, EGR3, PHTF1, SLC1A5, NDUFB9, TMEM33, HOXB6, WNT4, AKAP5, SRR, CDK1, TBX3, HELLS, CTSB, ACSL3, RND3, NT5E, ARIH2, SORBS3, EBPL,
SNX9, NMNAT2, MAPT, CCNL2, SLC29A1, ATF4, ATM, ING3, RAB15, CAV1, P2RY14, ACAT2, TMEM100, ACP5, DBI, CST3, CELSR1, CFL1, MYB, TKT, TFCP2L1, PHTF2, PADI2, CTSD, TNNT2,
WNT10B, TMEM98, KIF2C, RAB7A, PDIA4, GAL, ACIN1, GOLM1, SCD, PPA2, TLN1, CDC42SE1, WLS, COL1A2, ASS1, S100A10, SCN3B, ALDH2, BCL2L13, RXRG, SEC23A, HECA, TNKS2, CP, KAT6B,
ARSB, SOX9, MYADM, SELENBP1, HK2, PLAU, C1S, THOP1, CPA1, PTPRS, UBR2, ACAA2, CD2BP2, CPT1B, TRPS1, TMPO, CDKN1B, GSTA4, DLG5, GIPC1, ING1, BHMT, EIF4G3, CTPS2, SLC44A4,
FARS2, KCNAB1, PTPRN2, KDM2B, ARMCX3, CKS2, GATA3, COL4A1, STK4, IGFBP3, GRHPR, SAT1, TNRC6A, RAB27A, STAU2, ARL6IP1, EHD3, PUSL1, NUSAP1, GSX1, EEF1A1, HP, VDAC1, COL1A1, PGAP2,
BAZ1B, PDK3, ETF1, PARVA, VCAM1, UCHL1, LDLR, SCNN1A, NPM1, DPP4, DCN, PIM3, NPTX2, SPRED2, DOCK8, BUB1B, DNAJA1, KRT19, FILIP1L, DAD1, TPI1, SELPLG, MAPK8IP1, WNT11, MGLL,
CRP, ZC3H10, NGF, CYP7B1, VLDLR, MKI67, CXCL5, RPS24, SFTPD, CDKN3, MPST, IRX5, LNPEP, RAPH1, IER5L, ATP1A1, ACLY, CDC25B, GHR, PCNA, NEFL, NCALD, DTNA, GCLC, CENPN,
NQO1, CD36, S100A6, H2AX, FAM107A, G6PD, STXBP1, LYZ, CXCL16, HES1, BHLHE40, ELOVL6, APOE, ATG7, ORM1, DECR2, MAPRE1, SLK, SERP1, MYOF, GPR137B, GALM, RAB8B, SMOC2, GAL3ST2,
COCH, SRPX, PAK2, RAB3D, TAF1D, KIF1A, IL2, CENPK, NUP58, ITPR1, CSTF3, ARG2, PRDX6, MAP1LC3A, TFRC, RARRES2, FDPS, IMPA1, UGT2B17, HPGD, UBE2L3, MCL1, ITGA1, CPEB2, EDN1,
DIO2, SLC40A1, SLC7A8, MEST, UBE2D2, ASB11, ANXA7, MARCKSL1, AJUBA, INSR, ZNF451, ATP5ME, ZNF707, ECM1, NPPC, C1R, TSPAN8, JPT1, GLB1, SMARCA2, HMGB1, SLC2A3, MDM2, TAGLN
